phosphatidylcholine biosynthesis V
Saccharomyces cerevisiae, YeastCyc, ConsensusPathDB

Genes (2):
- CHO2 (phosphatidylethanolamine N-methyltransferase)
- OPI3 (bifunctional phosphatidyl-N-methylethanolamine N-methyltransferase/phosphatidyl-N-dimethylethanolamine N-methyltransferase)
